Organism: Aspergillus nidulans FGSC A4
Source: Gene Ontology annotations
Aspect: biological process
Evidence codes: IBA biological aspect of ancestor

Genes annotated directly (1):
- ANIA_07287 (protein acuL): involved in, IBA

Further genes annotated to more specific terms (1):
- ANIA_06254 (protein dicA)

GO term: succinate transport
The directed movement of succinate, the dianion of ethane dicarboxylic acid, into, out of or within a cell, or between cells, by means of some agent such as a transporter or pore.
Identifier: GO:0015744
Parent terms: is a C4-dicarboxylate transport
Child terms with annotated genes: succinate transmembrane transport (2)
